Organism: Danio rerio
Source: FishEnrichr library GO Biological Process GeneRIF
Set type: genes linked to the term through PubMed papers that mention both

Genes (11):
- 192346
- cyp26b1 (cytochrome P450 family 26 subfamily B member 1)
- dyrk2 (dual specificity tyrosine phosphorylation regulated kinase 2)
- gh1 (growth hormone 1)
- ghra (growth hormone receptor a)
- mylpfa (myosin light chain, phosphorylatable, fast skeletal muscle a)
- nfixa (nuclear factor I/Xa)
- qkia (QKI, KH domain containing, RNA binding a)
- smyd1a (SET and MYND domain containing 1a)
- sox6 (SRY-box transcription factor 6)
- tpm3 (tropomyosin 3)

Set: regulation of skeletal muscle fiber development (GO:0048742)
